Organism: Danio rerio
Source: Alliance of Genome Resources disease annotations
Evidence codes: IEA electronic annotation

Associated genes (1):
- prokr1b (prokineticin receptor 1b): implicated via orthology, IEA based on PROKR2 (Hsa)

Disease: hypogonadotropic hypogonadism 3 with or without anosmia
A hypogonadotropic hypogonadism that has material basis in heterozygous mutation in the PROKR2 gene on chromosome 20p12, sometimes in association with mutation in another gene.
Identifier: DOID:0090092
Synonyms: HH3; PROKR2-RELATED CONDITION; PROKR2-RELATED DISORDERS
Parent terms: is a autosomal dominant disease; is a Kallmann syndrome
